Organism: Danio rerio
Source: Alliance of Genome Resources disease annotations
Evidence codes: IEA electronic annotation

Associated genes (2):
- trpa1a (transient receptor potential cation channel, subfamily A, member 1a): implicated via orthology, IEA based on Trpa1 (Rno)
- trpa1b (transient receptor potential cation channel, subfamily A, member 1b): implicated via orthology, IEA based on Trpa1 (Rno)

Further genes annotated to more specific terms (84):
- aco1 (aconitase 1, soluble)
- ada (adenosine deaminase)
- agt (angiotensinogen)
- angpt1 (angiopoietin 1)
- angpt2a (angiopoietin 2a)
- avp (arginine vasopressin)
- bada (BCL2 associated agonist of cell death a)
- badb (BCL2 associated agonist of cell death b)
- bcl2a (BCL2 apoptosis regulator a)
- bcl2l1 (BCL2 like 1)
- bmp4 (bone morphogenetic protein 4)
- casp3a (caspase 3, apoptosis-related cysteine peptidase a)
- casp3b (caspase 3, apoptosis-related cysteine peptidase b)
- cat (catalase)
- ccl35.1 (chemokine (C-C motif) ligand 35, duplicate 1)
- ccl35.2 (chemokine (C-C motif) ligand 35, duplicate 2)
- cftr (CF transmembrane conductance regulator)
- cldn28 (claudin 28)
- cldn30 (claudin 30)
- cldn3c (claudin 3c)
- cldn3d (claudin 3d)
- cldna (claudin a)
- cldnb (claudin b)
- cldnd (claudin d)
- cldne (claudin e)
- cldng (claudin g)
- cnr1 (cannabinoid receptor 1)
- col18a1a (collagen type XVIII alpha 1 chain a)
- col18a1b (collagen type XVIII alpha 1 chain b)
- cyp2y3 (cytochrome P450, family 2, subfamily Y, polypeptide 3)
- egf (epidermal growth factor)
- egfra (epidermal growth factor receptor a (erythroblastic leukemia viral (v-erb-b) oncogene homolog, avian))
- f11r.1 (F11 receptor, tandem duplicate 1)
- f11r.2 (F11 receptor, tandem duplicate 2)
- f13a1b (coagulation factor XIII A chain b)
- fas (Fas cell surface death receptor)
- faslg (Fas ligand (TNF superfamily, member 6))
- fgf2 (fibroblast growth factor 2)
- fosaa (Fos proto-oncogene, AP-1 transcription factor subunit a)
- fosab (Fos proto-oncogene, AP-1 transcription factor subunit b)
- foxo4 (forkhead box O4)
- gsr (glutathione-disulfide reductase)
- hmox1a (heme oxygenase 1a)
- hrh3 (histamine receptor H3)
- igf1ra (insulin like growth factor 1a receptor)
- igf1rb (insulin like growth factor 1b receptor)
- mapk1 (mitogen-activated protein kinase 1)
- mapk3 (mitogen-activated protein kinase 3)
- men1 (multiple endocrine neoplasia I)
- mhc2d8.45b1 (major histocompatibility complex class II d8.45b1)
- mhc2dab (major histocompatibility complex class II DAB gene)
- mhc2dbb (major histocompatibility complex class II DBB gene)
- mhc2dcb (major histocompatibility complex class II DCB gene)
- mhc2dgb (major histocompatibility complex class II DGB gene)
- mmp13b (matrix metallopeptidase 13b)
- mmp2 (matrix metallopeptidase 2)
- mmp30 (matrix metallopeptidase 30)
- mmp9 (matrix metallopeptidase 9)
- oxt (oxytocin)
- oxtra (oxytocin receptor a)
- oxtrb (oxytocin receptor b)
- psmb9a (proteasome 20S subunit beta 9a)
- ptger1a (prostaglandin E receptor 1a (subtype EP1))
- ptger1b (prostaglandin E receptor 1b (subtype EP1))
- ptger1c (prostaglandin E receptor 1c (subtype EP1))
- ptges (prostaglandin E synthase)
- ptgs2a (prostaglandin-endoperoxide synthase 2a)
- ptgs2b (prostaglandin-endoperoxide synthase 2b)
- si:zfos-411a11.2 (si:zfos-411a11.2)
- slc11a2 (solute carrier family 11 member 2)
- sst1.1 (somatostatin 1, tandem duplicate 1)
- stat3 (signal transducer and activator of transcription 3 (acute-phase response factor))
- tek (TEK tyrosine kinase, endothelial)
- tfr1a (transferrin receptor 1a)
- tfr1b (transferrin receptor 1b)
- tjp1a (tight junction protein 1a)
- tjp1b (tight junction protein 1b)
- tnfa (tumor necrosis factor a (TNF superfamily, member 2))
- trpv1 (transient receptor potential cation channel, subfamily V, member 1)
- vdra (vitamin D receptor a)
- vdrb (vitamin D receptor b)
- vegfaa (vascular endothelial growth factor Aa)
- vegfab (vascular endothelial growth factor Ab)
- zgc:56585 (zgc:56585)

Disease: duodenum disease
An intestinal disease that is located in the duodenum.
Identifier: DOID:4072
Synonyms: duodenal disease; duodenal diseases; duodenum disorder
Parent terms: is a intestinal disease
Child terms with annotated genes: peptic ulcer disease (83); Duodenal Neoplasms (1)
